dUMP metabolic process
Homo sapiens, miEAA, miRPathDB GO Biological process mature

microRNAs (1):
- hsa-miR-34a-5p
